Organism: Homo sapiens
Source: Probes & Drugs

Targets (5):
- CHRM1 (cholinergic receptor muscarinic 1): cellular pActivity 6.22
- CHRM2 (cholinergic receptor muscarinic 2): cellular pActivity 6.44
- CHRM3 (cholinergic receptor muscarinic 3): cellular pActivity 6.43
- CHRM4 (cholinergic receptor muscarinic 4): cellular pActivity 7.54
- CHRM5 (cholinergic receptor muscarinic 5): cellular pActivity 6.23

Compound: CHEMBL402207
